weakness of muscles of respiration
Homo sapiens, Harmonizome dataset HPO Gene-Disease Associations

Reduced function of the muscles required to generate subatmospheric pressure in the thoracic cavity during breathing: the diaphragm, the external intercostal and the interchondral part of the internal intercostal muscles. (Human Phenotype Ontology, HP_0004347)

Link: http://compbio.charite.de/hpoweb/showterm?id=HP:0004347
Set type: phenotype
Association: gene-phenotype associations by mapping disease genes to disease phenotypes
Measurement: association by data aggregation

Genes (51):
- CHRND (cholinergic receptor nicotinic delta subunit)
- TPI1 (triosephosphate isomerase 1)
- PLEKHG5 (pleckstrin homology and RhoGEF domain containing G5)
- COL6A3 (collagen type VI alpha 3 chain)
- COL6A1 (collagen type VI alpha 1 chain)
- GAA (alpha glucosidase)
- COX20 (cytochrome c oxidase assembly factor COX20)
- COX10 (cytochrome c oxidase assembly factor heme A:farnesyltransferase COX10)
- TACO1 (translational activator of cytochrome c oxidase I)
- MUSK (muscle associated receptor tyrosine kinase)
- COX6B1 (cytochrome c oxidase subunit 6B1)
- HMBS (hydroxymethylbilane synthase)
- FASTKD2 (FASTK mitochondrial RNA regulator 2)
- LAMA2 (laminin subunit alpha 2)
- NEB (nebulin)
- RAPSN (receptor associated protein of the synapse)
- POMK (protein O-mannose kinase)
- COLQ (collagen like tail subunit of asymmetric acetylcholinesterase)
- ACTA1 (actin alpha 1, skeletal muscle)
- CRYAB (crystallin alpha B)
- TK2 (thymidine kinase 2)
- AIFM1 (apoptosis inducing factor mitochondria associated 1)
- CFL2 (cofilin 2)
- FHL1 (four and a half LIM domains 1)
- ALAD (aminolevulinate dehydratase)
- ASAH1 (N-acylsphingosine amidohydrolase 1)
- YARS2 (tyrosyl-tRNA synthetase 2)
- CHRNA1 (cholinergic receptor nicotinic alpha 1 subunit)
- SUCLA2 (succinate-CoA ligase ADP-forming subunit beta)
- BIN1 (bridging integrator 1)
- COA5 (cytochrome c oxidase assembly factor 5)
- DES (desmin)
- TPM3 (tropomyosin 3)
- CNTN1 (contactin 1)
- CHAT (choline O-acetyltransferase)
- ERBB4 (erb-b2 receptor tyrosine kinase 4)
- CHRNB1 (cholinergic receptor nicotinic beta 1 subunit)
- PET100 (PET100 cytochrome c oxidase chaperone)
- CHRNE (cholinergic receptor nicotinic epsilon subunit)
- COX14 (cytochrome c oxidase assembly factor COX14)
- SELENON (selenoprotein N)
- CPOX (coproporphyrinogen oxidase)
- UBA1 (ubiquitin like modifier activating enzyme 1)
- POLG (DNA polymerase gamma, catalytic subunit)
- MATR3 (matrin 3)
- CHMP2B (charged multivesicular body protein 2B)
- LMNA (lamin A/C)
- COL6A2 (collagen type VI alpha 2 chain)
- TNPO3 (transportin 3)
- TARDBP (TAR DNA binding protein)
- DOK7 (docking protein 7)
